Organism: Homo sapiens
Source: Harmonizome dataset COMPARTMENTS Text-mining Protein Localization Evidence Scores
Set type: cellular component
Association: protein-cellular component associations from automated text-mining of biomedical literature
Measurement: association by text-mining

Genes (18):
- RAB21 (RAB21, member RAS oncogene family)
- SNX18 (sorting nexin 18)
- RAB20 (RAB20, member RAS oncogene family)
- SNX33 (sorting nexin 33)
- SNX5 (sorting nexin 5)
- PLCD1 (phospholipase C delta 1)
- SNX9 (sorting nexin 9)
- CTBP1 (C-terminal binding protein 1)
- SNX1 (sorting nexin 1)
- PLEK (pleckstrin)
- RAC3 (Rac family small GTPase 3)
- RAC1 (Rac family small GTPase 1)
- ANXA7 (annexin A7)
- SERPINE2 (serpin family E member 2)
- BTK (Bruton tyrosine kinase)
- EEA1 (early endosome antigen 1)
- PTEN (phosphatase and tensin homolog)
- LAMP1 (lysosome associated membrane protein 1)

Gene set: macropinocytic cup
A cell projection that forms at the site of macropinocytosis, a form of endocytosis that results in the uptake of relatively large amounts of extracellular fluid. The macropinocytic cup membrane selectively excludes certain proteins, such as H36 or PM4C4 in Dictyostelium, and the underlying cytoskeleton is enriched in F-actin and coronin. (Gene Ontology, GO_0070685)
